histone arginine methylation (GO:0034969)
Homo sapiens, miEAA, GO Annotations indirect mature

microRNAs (7):
- hsa-miR-96-5p
- hsa-miR-320a-3p
- hsa-miR-92b-3p
- hsa-miR-32-5p
- hsa-miR-19a-3p
- hsa-miR-346
- hsa-miR-25-3p
